# KLF17 (KLF transcription factor 17)

Organism: Homo sapiens
Source: ChEA3 tissue library, circulatory
Content: genes co-expressed with the factor in samples of this tissue

Co-expressed genes (300):
ST13P21 RP11-573G6.2 RPL36P16 RPL21P71 RP11-697N18.2 SLC25A5P4 RP11-669B18.1 NPM1P45 GPX6 RP11-384C12.1 RP11-448N11.2 CLCN3P1 RP11-278C7.1 RP11-760D2.13 ATP5MGP3 RP11-83M16.3 RP11-254G11.1 NANOGNB RP11-665C16.1 FDPSP3 DUTP1 OR4F17 IGHV3-16 GLULP6 DSG4
RP3-455H14.1 SEPTIN14P1 OR5AZ1P MED28P8 AKAP17BP CTC-523E23.10 OR4F4 RP11-429P7.1 RP11-170L3.7 DNAJA1P1 RP11-359P18.1 ARL2BPP6 SEPTIN14P24 AC011998.2 OR4F5 AP000275.64 SDAD1P3 RP11-486M3.2 RP11-321L2.3 SPAG11A AP000593.5 OR11K2P C12orf56 RP11-812E19.5 RBISP1
HMGN2P19 THAP12P5 RPL23AP29 XXBAC-BPGBPG24O18.1 COX6A1P3 HMGB1P42 RP11-552J9.9 RP11-142C4.4 NLRP13 HMGB1P26 ABCD1P2 RPL5P33 SORCS3 CTD-3145H4.1 MTND2P31 CTB-1144G6.5 SDAD1P2 NPM1P28 AC105402.2 C4orf50 SUMO2P20 TMPRSS15 RP11-156F23.2 SEPTIN7P4 PHKA1P1
MDGA2 MED15P7 RPS7P13 RP11-809H16.3 RP11-213G2.5 OXT ATP6V0E1P2 LILRP1 CELA3A RNASEH1P2 AC073465.1 RPS3AP32 HNRNPDLP2 TUBAP4 USP8P1 HMGN2P6 HMGB1P48 RPL23AP85 PAICSP3 AC092573.2 RP11-123M21.2 RP11-77G22.2 SEPTIN7P5 RP11-1084J3.1 ERHP1
RAB41 AC009263.2 HNRNPA1P73 RP11-84C10.1 CYP51A1P1 RP11-90E9.1 RP11-477G18.1 RPF2P1 ACSBG2 NDUFAF4P2 GNG5B SPCS2P3 UBE2NP1 C14orf39 CTD-2666L21.1 PKD1L3 RPL7P56 RP11-42O15.2 AD000091.3 OSTCP6 KRT18P7 RP11-1166P10.6 HAUS1P2 RP11-744K17.8 TPT1P14
RP11-400K9.2 ZP2 RP11-1018J11.1 RP11-136I13.1 EIF4EP5 RP5-837M10.1 RP11-382N13.3 RP11-333A23.1 RP11-175P13.3 RPLP0P7 AP1B1P1 PRMT8 KRT18P37 RBMS2P1 RP11-449L13.2 RP11-144O23.8 ATP8A2P3 RPL23AP15 XAGE5 RP11-477G18.2 RPL7P45 RP11-651P23.2 ATP5MGP4 OSTCP2 SLC25A5P8
PSMD8P1 RP11-500M8.6 RPS3AP14 AC108039.1 RPL13AP17 EEF1GP4 TPTE DCAF13P1 RP11-318A15.7 PSMD12P1 TPTE2 RP1-309K20.6 RP11-1021N1.1 POU5F1P5 RPL21P111 HYAL4 RPL21P67 SNRPCP3 UBA52P3 RP11-417L14.1 RP11-379B18.1 RP13-926M18.1 HNRNPKP2 MAGOH3P RP11-51L5.3
GRM5 RP3-522P13.1 ERICH6 TSPAN1 RP11-456J20.1 RP4-764D2.1 TBC1D26 GAPDHP76 RPL26P30 GLRXP3 AF196972.4 PSMC1P11 CNOT7P1 GAPDHP31 RPL3P12 RP11-522B15.6 CTD-2410N18.1 RPS23P10 CTC-512J14.5 CTD-3131K8.1 CLDN22 RP11-560B16.5 CACNG2 ST13P12 RPL18AP7
CD46P1 RPS7P5 RPL21P110 RP11-220D10.1 RP11-1036F1.1 CH17-39B16.1 RPL3P5 BCAP31P1 SYT10 DENND10P1 RP11-56B16.2 RPS26P6 RP11-201K10.3 SYF2P2 RPS27AP1 SLC25A5P5 RP5-878I13.1 SEPTIN7P1 MMP13 YWHAZP5 YWHAZP4 TRIM60P14 VPS26AP1 RPL26P37 SLC6A2
CTD-2158P22.4 HNRNPA1P58 H2AZP3 RP11-407P15.1 ANKFN1 CTD-2161E19.1 RP3-406A7.3 RP11-1072C15.1 VDAC1P11 ATP5MC2P1 CTC-454I21.3 CLIC1P1 RPL23AP52 RRM2P3 RP11-114F3.2 RPL7P24 RPS12P28 ALDOAP1 SUMO1P4 AC096664.1 SNX6P1 RP11-481K9.4 WSCD2 RP11-766H1.1 GLRX3P2
RPL12P25 PPIAP19 AC007229.3 SLC6A12 AGBL1 ST13P10 PA2G4P1 RP11-546B8.5 RPL13AP23 RP11-195B21.3 GRAMD4P7 GLRA2 RP11-681N23.1 RPSAP5 RPL23AP28 CFL1P6 RPS3P7 SUCLA2P1 HSPA8P7 PSAT1P1 NECTIN4 CTB-95D12.1 ACTG1P20 RPS23P7 ZNF214
PRSS55 RPL7P6 TUBBP2 GYG1P1 ADAM3A RP11-1012A1.4 MYL6P3 NPM1P34 AC011933.2 STMN1P1 RP11-760D2.7 GYG1P3 RP11-864G5.1 MYOZ3 RPL5P12 EEF1E1P1 RPL9P30 C16orf82 ST13P11 RP4-725G10.3 EEF1B2P6 PON1 FABP5P2 RP11-173E2.1 GAPDHP24
